Organism: Mus musculus
Source: miEAA, GO Annotations indirect mature

microRNAs (3):
mmu-miR-15a-5p, mmu-miR-19b-3p, mmu-miR-5101

microRNA set: dense core granule membrane (GO:0032127)
